Organism: Homo sapiens
Source: Gene Ontology annotations
Aspect: biological process
Evidence codes: IDA direct assay

Genes annotated directly (1):
- GLYAT (glycine-N-acyltransferase): involved in, IDA PMID:22475485

GO term: benzoyl-CoA metabolic process
The chemical reactions and pathways involving benzoyl-CoA.
Identifier: GO:1901787
Synonyms: benzoyl-CoA metabolism
Parent terms: is a acyl-CoA metabolic process
